Organism: Mus musculus
Source: Alliance of Genome Resources disease annotations
Evidence codes: IEA electronic annotation; TAS traceable author statement

Associated genes (64):
- Ace (angiotensin I converting enzyme): implicated via orthology, IEA based on Ace (Rno)
- Adm (adrenomedullin): marker via orthology, IEA based on Adm (Rno)
- Agt (angiotensinogen): marker via orthology, IEA based on Agt (Rno)
- Agtr2 (angiotensin II receptor, type 2): implicated via orthology, IEA based on Agtr2 (Rno)
- Aif1 (allograft inflammatory factor 1): marker via orthology, IEA based on Aif1 (Rno)
- Alox15 (arachidonate 15-lipoxygenase): marker via orthology, IEA based on Alox15 (Rno)
- Alox5ap (arachidonate 5-lipoxygenase activating protein): marker via orthology, IEA based on Alox5ap (Rno)
- Anxa5 (annexin A5): marker via orthology, IEA based on Anxa5 (Rno)
- Axl (AXL receptor tyrosine kinase): implicated via orthology, IEA based on Axl (Rno)
- Bdkrb1 (bradykinin receptor, beta 1): marker via orthology, IEA based on BDKRB1 (Hsa)
- C1qa (complement component 1, q subcomponent, alpha polypeptide): implicated via orthology, IEA based on C1QA (Hsa)
- C3 (complement component 3): implicated via orthology, IEA based on C3 (Rno)
- C6 (complement component 6): implicated via orthology, IEA based on C6 (Rno)
- Ccl1 (C-C motif chemokine ligand 1): marker via orthology, IEA based on Ccl1 (Rno)
- Ccl7 (C-C motif chemokine ligand 7): implicated via orthology, IEA based on Ccl7 (Rno)
- Cd163 (CD163 antigen): marker via orthology, IEA based on CD163 (Hsa)
- Cd59a (CD59a antigen): implicated via orthology, IEA based on Cd59b (Rno)
- Cd59b (CD59b antigen): implicated via orthology, IEA based on Cd59b (Rno)
- Cfi (complement component factor i): implicated, TAS (Cfi<em1Jiwe>) PMID:34149444
- Cndp1 (carnosine dipeptidase 1): implicated via orthology, IEA based on CNDP1 (Hsa)
- Col4a3 (collagen, type IV, alpha 3): implicated via orthology, IEA based on Col4a3 (Rno)
- Csf1 (colony stimulating factor 1 (macrophage)): marker via orthology, IEA based on CSF1 (Hsa)
- Cx3cl1 (C-X3-C motif chemokine ligand 1): marker via orthology, IEA based on Cx3cl1 (Rno)
- Cx3cr1 (C-X3-C motif chemokine receptor 1): implicated via orthology, IEA based on Cx3cr1 (Rno)
- Ep300 (E1A binding protein p300): marker via orthology, IEA based on EP300 (Hsa)
- F2 (coagulation factor II): implicated via orthology, IEA based on F2 (Hsa)
- Fbn1 (fibrillin 1): marker via orthology, IEA based on Fbn1 (Rno)
- Fcgr2b (Fc receptor, IgG, low affinity IIb): implicated via orthology, IEA based on FCGR2B (Hsa)
- Fn1 (fibronectin 1): marker via orthology, IEA based on FN1 (Hsa)
- Fos (Fos proto-oncogene, AP-1 transcription factor subunit): marker via orthology, IEA based on Fos (Rno)
- Gas6 (growth arrest specific 6): implicated via orthology, IEA based on Gas6 (Rno)
- Gdnf (glial cell line derived neurotrophic factor): implicated via orthology, IEA based on GDNF (Hsa)
- Gja5 (gap junction protein, alpha 5): marker via orthology, IEA based on Gja5 (Rno)
- Ifng (interferon gamma): marker via orthology, IEA based on IFNG (Hsa)
- Il1rn (interleukin 1 receptor antagonist): implicated via orthology, IEA based on IL1RN (Hsa)
- Itga3 (integrin alpha 3): marker via orthology, IEA based on Itga3 (Rno)
- Itgb1 (integrin beta 1 (fibronectin receptor beta)): marker via orthology, IEA based on Itgb1 (Rno)
- Itgb3 (integrin beta 3): marker via orthology, IEA based on ITGB3 (Hsa), Itgb3 (Rno)
- Klkb1 (kallikrein B, plasma 1): marker via orthology, IEA based on KLKB1 (Hsa)
- Ltbp1 (latent transforming growth factor beta binding protein 1): marker via orthology, IEA based on Ltbp1 (Rno)
- Ltc4s (leukotriene C4 synthase): marker via orthology, IEA based on Ltc4s (Rno)
- Mmp3 (matrix metallopeptidase 3): marker via orthology, IEA based on MMP3 (Hsa), Mmp3 (Rno)
- Mpo (myeloperoxidase): marker via orthology, IEA based on MPO (Hsa)
- Ms4a1 (membrane-spanning 4-domains, subfamily A, member 1): marker via orthology, IEA based on Ms4a1 (Rno)
- Mthfr (methylenetetrahydrofolate reductase): implicated via orthology, IEA based on MTHFR (Hsa)
- Ngf (nerve growth factor): marker via orthology, IEA based on NGF (Hsa)
- Nppa (natriuretic peptide type A): marker via orthology, IEA based on NPPA (Hsa)
- Pdgfb (platelet derived growth factor subunit B): implicated via orthology, IEA based on Pdgfb (Rno)
- Pdgfd (platelet-derived growth factor, D polypeptide): implicated via orthology, IEA based on Pdgfd (Rno)
- Pla2g7 (phospholipase A2, group VII (platelet-activating factor acetylhydrolase, plasma)): marker via orthology, IEA based on PLA2G7 (Hsa)
- Prf1 (perforin 1 (pore forming protein)): implicated via orthology, IEA based on Prf1 (Rno)
- Ptafr (platelet-activating factor receptor): implicated via orthology, IEA based on Ptafr (Rno)
- Ptk2b (PTK2 protein tyrosine kinase 2 beta): marker via orthology, IEA based on PTK2B (Hsa)
- Scgb1a1 (secretoglobin, family 1A, member 1): implicated via orthology, IEA based on SCGB1A1 (Hsa)
- Serpine1 (serine (or cysteine) peptidase inhibitor, clade E, member 1): implicated via orthology, IEA based on SERPINE1 (Hsa)
- Smad1 (SMAD family member 1): marker via orthology, IEA based on Smad1 (Rno)
- Spp1 (secreted phosphoprotein 1): implicated via orthology, IEA based on Spp1 (Rno)
- Tbxas1 (thromboxane A synthase 1, platelet): implicated via orthology, IEA based on Tbxas1 (Rno)
- Tnfrsf1a (tumor necrosis factor receptor superfamily, member 1a): marker via orthology, IEA based on TNFRSF1A (Hsa)
- Tnfrsf1b (tumor necrosis factor receptor superfamily, member 1b): marker via orthology, IEA based on TNFRSF1B (Hsa)
- Tpo (thyroid peroxidase): implicated via orthology, IEA based on TPO (Hsa)
- Trf (transferrin): marker via orthology, IEA based on TF (Hsa)
- Vcam1 (vascular cell adhesion molecule 1): marker via orthology, IEA based on VCAM1 (Hsa)
- Vegfa (vascular endothelial growth factor A): implicated via orthology, IEA based on VEGFA (Hsa)

Further genes annotated to more specific terms (185):
A2m, Abca1, Ackr1, Acsm3, Actn1, Actn2, Actn3, Actn4, Actr3, Add1, Add2, Ager, Agtr1a, Agtr1b, Angpt2, Anln, Apoc3, Apoe, Apol10a, Apol10b, Apol11a, Apol11b, Apol7a, Apol7b, Apol7c,
Apol7e, Apol8, Apol9a, Apol9b, B4galt1, Bax, Bcl2, Casp9, Ccl12, Ccl17, Ccl2, Ccl20, Ccl3, Ccl4, Ccl5, Ccn2, Ccr5, Ccr6, Cd14, Cd2ap, Cd40, Cd40lg, Cd80, Cdk2, Cdkn1a,
Cdkn1b, Cfb, Cfh, Cfhr4, Chga, Clu, Cmas, Col1a1, Crb2, Crp, Csf1r, Ctla4, Cxcl12, Cxcr1, Cxcr2, Dgke, Dusp1, Edn1, Egf, F5, Fabp1, Fas, Fcgr3, Fcgr4, Fgfr1,
Gadd45g, H2-Aa, H2-Ab1, H2-Eb1, H2-Eb2, Havcr1, Hbegf, Hr, Hspb1, Igf1r, Il10, Il13, Il17a, Il18, Il1a, Il1b, Il4, Inf2, Itga4, Itga8, Itgam, Jund, Lcn2, Lgals1, Lipc,
Lpl, Lrp2, Lrpap1, Magi2, Map3k5, Mapk14, Mapk8, Mbl2, Mif, Mir193a, Mir20a, Mme, Mmp12, Mmp14, Mmp1a, Mmp2, Mmp9, Mtor, Mtr, Muc20, Myo1e, Myo9a, Myoc, Nos2, Nphs1,
Nphs2, Npnt, Nqo1, Nr3c1, Nr4a1, Otub1, Pax2, Pdcd1, Pde5a, Pf4, Pfn1, Pias1, Plce1, Plekha7, Pparg, Ppp3ca, Ppp3cb, Ptger2, Ptger3, Ptgs1, Ptpru, Rap1gap, Rapgef1, Rgs2, Rhoa,
Rnls, Sele, Sell, Selp, Serpinb7, Shc1, Shh, Slit2, Snrpe, Sox18, Sparc, Spry2, Srgap1, Stat4, Stat6, Syk, Tgfbr2, Timd2, Timd5, Timd6, Tlr1, Tlr9, Tmem63c, Tnf, Tnfaip2,
Tnfrsf11b, Tnfsf13b, Tnfsf14, Trim8, Trpc6, Tslp, Vldlr, Vwf, Was, Xcl1

Disease: glomerulonephritis
A nephritis that causes inflammation of the glomeruli located in kidney.
Identifier: DOID:2921
Synonyms: Bright disease
Parent terms: is a nephritis; is a Glomerular Diseases
Child terms with annotated genes: glomerulosclerosis (66); lupus nephritis (36); lipoid nephrosis (6); membranous glomerulonephritis (26); acute proliferative glomerulonephritis (14); IgA glomerulonephritis (56); rapidly progressive glomerulonephritis (14); anti-basement membrane glomerulonephritis (42); mesangial proliferative glomerulonephritis (36)
